Slow Postnatal Weight Gain MP:0008489
Mus musculus, Enrichr library MGI Mammalian Phenotype Level 4 2024

Set type: genes associated with a phenotype
Resource: http://www.informatics.jax.org/

Genes (179):
Abcc9, Ache, Adck2, Adcyap1, Adgrg7, Adra2b, Agpat1, Agt, Ahi1, Alk, Alkal2, Ano1, Ap1g1, Hap1, Arhgap17, Arid5b, Asap1, Ate1, Atp6v1b2, Atxn1, Barhl2, Barx2, Bcs1l, Bhmt, Brinp1,
Camk2b, Cav1, Cbs, Cby1, Cdo1, Cebpa, Celf1, Chrne, Clmp, Clps, Col10a1, Col7a1, Creld2, Csf1, Cyp27b1, Ddr2, Dmd, Dst, Dync1h1, E2f3, Eef1a2, Eif2b5, Epcam, Evc2, Fance,
Fbxw8, Fgf14, Fgfr2, Fkbp8, Flnb, Fmo5, Fos, Foxj1, Foxp2, G0s2, G6pc1, Galc, Gch1, Gga1, Gga3, Ghrhr, Gmnc, Gnas, Gnb5, Gng3, Golga2, Gpam, Gpr50, Grin3b, Gtf2ird1,
GULOP, Hadhb, Helz2, Hmces, Hmga2, Hmgcs2, Hpse2, Htr2c, Igf1, Il10, Invs, Islr, Jag1, Kcnj11, Kdm5b, Kif14, Kit, Klf3, Klhl40, Klhl41, Kras, L1cam, Lgmn, Lmf1, Lmna,
Ltn1, Mad2l2, Maf1, Manf, Mchr1, Mecom, Mecp2, Mgp, Mocs2, Mplkip, Mpzl1, Psap, Myh11, Myo5a, Myo7a, Nemf, Nfix, Nlrp3, Npc1, Nr2e1, Pcsk1, Pex7, Pfdn1, Plagl2, Popdc2,
Ppp1r13b, Prepl, Prkab1, Prkdc, Prlr, Ptp4a2, Ptpn11, Pura, Rapgef3, Reln, Rgs5, Rgs7, Rhbdf1, Rhbdf2, Rnd3, Rrm2b, Runx1, Runx2, Ryr1, Cd36, Sclt1, Scn4a, Shox2, Sirt1, Slc30a10,
Slc30a7, Slc43a2, Slc4a1, Slc4a10, Slc5a1, Slc6a5, Slc7a7, Smarcb1, Snrk, Snx27, Son, Xdh, Sox8, Sp4, Srsf7, Tardbp, Tax1bp1, Tmeff2, Tnni2, Trib2, Ttc8, Ucp2, Vdr, Vegfa, Wfs1,
Xirp2, Xrcc6, Zdhhc13, Zfp148
